Organism: Homo sapiens
Source: ChEA3 tissue library, ovary
Content: genes co-expressed with the factor in samples of this tissue

Co-expressed genes (300):
RP11-597D13.7, RP11-259P15.1, CTD-2544L4.1, SYNPR, RP11-288K12.1, KLRC4, RP11-32B5.2, WHAMM, CCNJP1, OR13A1, FRG2KP, SUMO2P6, TSPYL6, KRT18P51, NPM1P11, HNRNPA1P5, FAM86JP, DDX43P1, CEACAMP4, ZNF177, SPDYE12, GOLGA8Q, RP4-734P14.4, ASS1P10, OR11I1P,
VDAC1P4, GLULP5, NUCLEOLINP2, PRSS37, RP11-162A12.3, RPS2P45, SIGLEC6, RP11-344P13.3, PRAMEF32P, RP11-48L13.1, RP11-93H10.1, CD46P1, CDNF, SLC5A11, WIZP1, RP11-602M11.4, RP3-355L5.3, CTC-344H19.6, FUT5, HSPD1P5, RP11-615I2.3, TGIF1P1, VPS35P1, ENSAP2, RP11-700P18.2,
RPL14P5, RP11-473P24.2, FABP2, MAGEB6, RP11-335E14.1, MICD, ZNF33BP1, BPIFB9P, OR2A3P, ADAM3B, PARN, RBMXL2, PSMC1P7, REXO1L3P, RPS2P4, RPS12P27, ACTG1P17, RP11-503N18.5, HTR1DP1, RP11-540B6.2, RP13-210D15.8, RP11-6L6.2, RP3-499B10.3, RSU1P2, IMPDH1P6,
RPL21P41, MTCO1P46, SHMT1P1, RP11-511I11.2, RPL7P40, AC004076.7, CD300LD, GAPDHP52, HMGN2P28, OR7E159P, MKNK2P1, CTC-448F2.6, RP11-382B18.3, RP11-395A23.1, GPR137C, OR4A41P, VN1R76P, CTD-2014N11.2, CEACAMP9, ZSWIM5P1, OR7E89P, RP11-1110J8.1, RP11-629B11.4, GCSHP2, RP11-91J3.1,
OR5B3, TRAV1-1, TMEM196, SPATA31D2P, EFCAB14P1, OR4E2, AQP4, RP11-665E10.5, KLHL34, RP11-760D2.13, ART4, TMCC1P1, ZPBP2, CLDN18, FAM217A, GYG1P1, IL17RE, XXBAC-B33L19.15, RP11-864G5.1, DPRXP3, RP11-1082I11.2, RP11-30P21.2, SKP1P3, GRPR, ZFRP1,
RP11-688H10.1, RP11-365D9.1, XPO6P1, RP11-809H16.3, MTCYBP22, MTND5P35, CXCR6, RP11-64C12.3, RP5-882O7.4, KRT8P31, SRPK2P1, MFSD1P1, AC004987.9, TMEM207, ASS1P7, PBX2P1, MTCO2P11, VPS54, RP11-501C14.7, KLHL10, REXO1L10P, OR6V1, CTD-2381F24.1, OR1S1, MED15P6,
C17orf78, OR7E116P, RP11-286H14.4, BTNL8, NAPB, SEPTIN14P19, UBE2V1P6, TRIM60P18, AC098614.2, KRT18P62, H2AZP4, DNAJC8P1, KB-67B5.12, FTH1P22, ARHGAP40, RP11-18M17.1, PIGUP1, LINC00266-2P, PDZD9, AC003080.4, RP11-584P21.4, RP11-5N19.3, CDC27P1, OR14J1, RPL23AP25,
BCAS2P2, MS4A15, AQP6, CTD-2158P22.1, RP11-428G5.7, RPL36AP43, WFDC11, CTD-2302E22.1, RP11-157J24.1, PHB1P4, FEM1AP2, AC009963.5, RP4-809F18.1, TRBV7-7, SHANK1, ANKK1, RP11-207F8.1, SPANXN1, BOLA2P1, GS1-388B5.1, ARG2, RPL7AP26, ANKDD1B, RP11-293B20.2, RP11-497H16.8,
ASB9, OR13I1P, MTND1P28, AC004980.7, ZDHHC4P1, RPRD1B, RP11-23F23.3, PMS2P4, TMCO2, AC124944.4, RP11-281O15.7, AC105342.1, DPH3P1, RP1-292B18.1, SENP6, CTD-3105H18.16, AC003989.4, P2RY10, CCDC158, SCN7A, CD33, ZKSCAN3, TRAV8-3, STPG4, MTND5P6,
MTCYBP16, KCNK4, AC009948.7, SSC5D, RIPPLY3, ART3, GFI1B, ZNF90P1, RGS17P1, UBE3B, RP11-369K16.1, ZNF10, ZNF101P2, TMX2-CTNND1, AE000660.4, CFAP161, CYP27C1, ZNF350, DGKI, PIWIL2, POLE, RP13-401N8.3, ZNF831, FAM9B, ZNF75BP,
AKAP4, GAPDHP71, OR4A19P, RP11-562I5.1, SCLY, METTL14, AC005517.3, ZDHHC15, TIMM21, CSMD2, HNRNPA1P74, CTD-2192J16.22, TUT7, PRKY, RNASE3, IFNA6, ASCL3, OR5H8, NDUFB4P9, P2RX7, FAR1P1, BTBD10P1, AC073551.1, VPS26C, AL592183.1,
SLC2A14, CATSPER3, CTD-2375G15.1, KRT17P2, TMEM40, SPATA31E3P, PARP4P1, XPOTP1, AC073091.2, OR2A13P, RP11-573M3.3, MFRP, AC090602.2, SLC39A9, RP11-69L16.6, SH2D4A, PRKAG3, MEGF10, CTD-2331H12.5, SLC9A8, TUBBP1, RPS26P3, RPL10AP1, HNRNPA1P51, ZSCAN22

Transcription factor: ZNF280A (zinc finger protein 280A)
